Organism: Xenopus laevis
Source: Gene Ontology annotations
Aspect: molecular function
Evidence codes: IEA electronic annotation

Genes annotated directly: enables, IEA (6):
ptges3l.L, ptges3.S, ahsa1.S, ptges3.L, ahsa1.L, ttc4.L

GO term: Hsp90 protein binding
Binding to Hsp90 proteins, any of a group of heat shock proteins around 90kDa in size.
Identifier: GO:0051879
Synonyms: Hsp90 binding; Hsp90 class protein binding
Parent terms: is a heat shock protein binding
